Disease: central conducting lymphatic anomaly
Species: Danio rerio
Database: Alliance of Genome Resources disease annotations
Description: A lymphatic system disease that is characterized by dysfunction of the thoracic duct or cisterna chyli, leading to a retrograde flux of lymphatic fluid or abnormal drainage of lymphatic fluid and that has material basis in heterozygous mutation in the EPHB4 gene on chromosome 7q22.
Identifier: DOID:0081030
Synonyms: central conduction lymphatic anomaly; HFASD; LMPHM7; lymphatic malformation 7; nonimmune hydrops fetalis and/or atrial septal defect
Parent terms: is a hereditary lymphedema; is a autosomal dominant disease; is a atrial heart septal defect; is a Hydrops Fetalis
Evidence codes: IEA electronic annotation

Associated genes (3):
- ephb4a (eph receptor B4a): implicated via orthology, IEA based on EPHB4 (Hsa)
- ephb4b (eph receptor B4b): implicated via orthology, IEA based on EPHB4 (Hsa)
- mdfic (MyoD family inhibitor domain containing): implicated via orthology, IEA based on Mdfic (Mmu)
